Organism: Homo sapiens
Source: Harmonizome dataset GeneSigDB Published Gene Signatures
Set type: PubMedID
Association: gene-PubMedID associations by PubMedID of publication reporting gene signature
Measurement: association by data aggregation

Genes (56):
- AMOTL1 (angiomotin like 1)
- IL6ST (interleukin 6 cytokine family signal transducer)
- CEP112 (centrosomal protein 112)
- ZDHHC11 (zDHHC palmitoyltransferase 11)
- SPRY2 (sprouty RTK signaling antagonist 2)
- PCDHB7 (protocadherin beta 7)
- SHTN1 (shootin 1)
- TNS2 (tensin 2)
- ZNF610 (zinc finger protein 610)
- MAP3K8 (mitogen-activated protein kinase kinase kinase 8)
- SLIT2 (slit guidance ligand 2)
- ADCY4 (adenylate cyclase 4)
- CDH19 (cadherin 19)
- JUN (Jun proto-oncogene, AP-1 transcription factor subunit)
- POMT2 (protein O-mannosyltransferase 2)
- SOX17 (SRY-box transcription factor 17)
- RHOJ (ras homolog family member J)
- AKAP12 (A-kinase anchoring protein 12)
- GHR (growth hormone receptor)
- ATF3 (activating transcription factor 3)
- SLIT3 (slit guidance ligand 3)
- NFKBIA (NFKB inhibitor alpha)
- RCAN2 (regulator of calcineurin 2)
- HCN1 (hyperpolarization activated cyclic nucleotide gated potassium channel 1)
- SLCO2A1 (solute carrier organic anion transporter family member 2A1)
- EGR2 (early growth response 2)
- KAT6B (lysine acetyltransferase 6B)
- CRLF1 (cytokine receptor like factor 1)
- DZIP1L (DAZ interacting zinc finger protein 1 like)
- EEPD1 (endonuclease/exonuclease/phosphatase family domain containing 1)
- CTNNB1 (catenin beta 1)
- EFHD1 (EF-hand domain family member D1)
- KCNC4 (potassium voltage-gated channel subfamily C member 4)
- HSPA12A (heat shock protein family A (Hsp70) member 12A)
- PLCB4 (phospholipase C beta 4)
- ZNF542P (zinc finger protein 542, pseudogene)
- CCL26 (C-C motif chemokine ligand 26)
- MICU3 (mitochondrial calcium uptake 3)
- MROH8 (maestro heat like repeat family member 8)
- CAVIN2 (caveolae associated protein 2)
- JAM2 (junctional adhesion molecule 2)
- EGR1 (early growth response 1)
- LGI4 (leucine rich repeat LGI family member 4)
- ABCA8 (ATP binding cassette subfamily A member 8)
- TLN2 (talin 2)
- TICAM1 (TIR domain containing adaptor molecule 1)
- NLGN3 (neuroligin 3)
- SEPTIN4 (septin 4)
- FHL1 (four and a half LIM domains 1)
- TNXB (tenascin XB)
- PHLDB2 (pleckstrin homology like domain family B member 2)
- SPINK1 (serine peptidase inhibitor Kazal type 1)
- SSUH2 (ssu-2 homolog)
- CRYAB (crystallin alpha B)
- BOC (BOC cell adhesion associated, oncogene regulated)
- A4GNT (alpha-1,4-N-acetylglucosaminyltransferase)

Set: 17414055-Table3
Study: PMID:17414055
Link: http://genesigdb.org/genesigdb/signaturedetail.jsp?signatureId=17414055-Table3
